acrosomal matrix (GO:0043159)
Homo sapiens, miEAA, GO Annotations indirect mature

microRNAs (1):
hsa-miR-335-5p
